Organism: Rattus norvegicus
Source: Rat Genome Database disease ontology annotations
Evidence codes: IEP expression pattern; ISO sequence orthology; ISS sequence or structural similarity

Genes annotated directly (5):
- Atxn3 (ataxin 3): ISO from OMIM; ISO PMID:18385100; ISO PMID:18841197; 4 more | susceptibility, ISO PMID:7874163 | treatment, ISO PMID:20308049
- Becn1 (beclin 1): ISO PMID:21478185
- S100b (S100 calcium binding protein B): ISO PMID:21743141
- Slc18a2 (solute carrier family 18 member A2): IEP PMID:18385100
- Th (tyrosine hydroxylase): IEP PMID:18385100

Disease: Machado-Joseph disease
An autosomal dominant cerebellar ataxia that is characterized by slow degeneration of the hindbrain and has material basis in expansion of CAG triplet repeats (glutamine) in the ATXN3 gene.
Identifier: DOID:1440
Synonyms: autosomal dominant striatonigral degeneration; Azorean ataxia; Azorean disease; Azorean Neurologic Disease; Joseph Azorean Disease; Joseph Disease
Parent terms: is a autosomal dominant cerebellar ataxia
